Organism: Homo sapiens
Source: Probes & Drugs

Targets (6):
- ADRA1B (adrenoceptor alpha 1B): biochemical pActivity 4.77
- ADRA2C (adrenoceptor alpha 2C): biochemical pActivity 7.39
- ADRA1D (adrenoceptor alpha 1D): biochemical pActivity 4.77
- ADRA2B (adrenoceptor alpha 2B): biochemical pActivity 7.39
- ADRA1A (adrenoceptor alpha 1A): biochemical pActivity 4.77
- ADRA2A (adrenoceptor alpha 2A): biochemical pActivity 7.39

Compound: N-(5-Bromo-quinoxalin-6-yl)-guanidine
